Organism: Homo sapiens
Source: Probes & Drugs

Targets (22):
- BCHE (butyrylcholinesterase): biochemical pActivity 5.44
- TAS2R31 (taste 2 receptor member 31): agonist
- KDM4E (lysine demethylase 4E): biochemical pActivity 4.45
- CA2 (carbonic anhydrase 2): inhibitor; biochemical pActivity 5.22
- CA: biochemical pActivity 7.39; cellular pActivity 7.39
- MTCA1: biochemical pActivity 5.1
- MTCA2: biochemical pActivity 6.1
- CA1 (carbonic anhydrase 1): inhibitor; biochemical pActivity 4.73
- CA7 (carbonic anhydrase 7): biochemical pActivity 8.0
- CA5A (carbonic anhydrase 5A): biochemical pActivity 5.0
- CA5B (carbonic anhydrase 5B): biochemical pActivity 5.14
- CA6 (carbonic anhydrase 6): biochemical pActivity 6.03
- CA4 (carbonic anhydrase 4): biochemical pActivity 5.1
- CA3 (carbonic anhydrase 3): inhibitor
- CA9 (carbonic anhydrase 9): inhibitor; biochemical pActivity 6.99
- CA12 (carbonic anhydrase 12): inhibitor; biochemical pActivity 6.2
- CA14 (carbonic anhydrase 14): biochemical pActivity 6.11
- TAS2R43 (taste 2 receptor member 43): agonist
- LMNA (lamin A/C): biochemical pActivity 8.25
- KMT2A (lysine methyltransferase 2A): biochemical pActivity 4.45
- 1272966: biochemical pActivity 7.02
- NCE103: biochemical pActivity 4.9

Compound: SACCHARIN
